Disease: gastric ulcer
Species: Saccharomyces cerevisiae S288C
Database: Alliance of Genome Resources disease annotations
Description: Ulceration of the GASTRIC MUCOSA due to contact with GASTRIC JUICE. It is often associated with HELICOBACTER PYLORI infection or consumption of nonsteroidal anti-inflammatory drugs (NSAIDS).
Identifier: DOID:10808
Synonyms: acute gastric ulcer with haemorrhage and perforation; acute gastric ulcer with hemorrhage and obstruction; acute gastric ulcer with hemorrhage and perforation; acute gastric ulcer with hemorrhage and perforation, with obstruction; acute gastric ulcer with hemorrhage and perforation, without mention of obstruction; acute gastric ulcer with hemorrhage AND with perforation but without obstruction
Parent terms: is a peptic ulcer disease
Evidence codes: IEA electronic annotation

Associated genes (6):
- KSS1 (mitogen-activated serine/threonine-protein kinase KSS1): implicated via orthology, IEA based on Mapk1 (Rno), Mapk3 (Rno)
- CTA1 (catalase A): marker via orthology, IEA based on Cat (Rno)
- FUS3 (mitogen-activated serine/threonine-protein kinase FUS3): implicated via orthology, IEA based on Mapk1 (Rno), Mapk3 (Rno)
- AAH1 (adenine deaminase): marker via orthology, IEA based on ADA (Hsa)
- CTT1 (catalase T): marker via orthology, IEA based on Cat (Rno)
- YVC1 (Yvc1p): implicated via orthology, IEA based on Trpv1 (Rno)
